tRNA re-export from nucleus
Arabidopsis thaliana, Gene Ontology annotations

The directed movement from the nucleus to the cytoplasm of a tRNA that was previously exported to the cytoplasm and then imported back into the nucleus. The processes of primary tRNA export and secondary export (re-export) can be distinguished because in organisms in which tRNA splicing occurs in the cytoplasm, the export of a mature tRNA must occur by re-export.

Identifier: GO:0071528
Synonyms: tRNA reexport from nucleus
Parent terms: is a tRNA export from nucleus
Aspect: biological process
Evidence codes: IBA biological aspect of ancestor; IEA electronic annotation

Genes annotated directly (1):
- PSD (ARM repeat superfamily protein): involved in, IEA; IBA
